# trans-golgi network

Organism: Homo sapiens
Source: Harmonizome dataset COMPARTMENTS Curated Protein Localization Evidence Scores
Set type: cellular component
Association: protein-cellular component associations by integrating evidence from manual literature curation
Measurement: association by literature curation

The network of interconnected tubular and cisternal structures located within the Golgi apparatus on the side distal to the endoplasmic reticulum, from which secretory vesicles emerge. The trans-Golgi network is important in the later stages of protein secretion where it is thought to play a key role in the sorting and targeting of secreted proteins to the correct destination. (Gene Ontology, GO_0005802)

Genes (155):
INPP5K GCC2 CD74 SH3RF1 PLPP3 BIRC6 SLC30A6 HLA-DPB1 CALN1 MARCHF4 MARCHF9 ATXN2 ATP9B CBY1 FURIN CNST CLN3 KLHL20 CLASP2 DPY30 AP3S2 HLA-DPA1 RAC1 CORO7 HLA-DRB4
GNAS LGR5 BACE1 RAB13 SCYL2 SLC9A7 SLC11A2 GOLPH3 MYO18A MLANA SCAMP5 SCAMP2 SCAMP1 RAB31 RAB30 AP1AR HLA-DRA CLIP3 SCOC AP4S1 ATG9A SNX9 ATP11B CDH1 WIPI1
TGOLN2 ATP9A RAB43 RAB11A RAB11B PLEKHA8 AP4M1 PRKD1 ATP7A ATP7B OPTN ATP2C1 AP1S1 HLA-DQA1 CERKL ARFRP1 CLTCL1 VPS52 AP2B1 PHETA1 VPS53 WDR44 PHETA2 RAB29 PRKD2
OCRL TMEM165 GGA1 HLA-DQB3 HLA-DQB1 GSAP SLC24A5 GGA3 GPER1 CHST4 CHST2 CABP7 GGA2 RBFOX1 GCNT1 KIF13A RAB10 AP1G1 HLA-DQB2 GOLGA4 LGR6 SMPD4 SORL1 RAB6A CLVS1
BICD1 ARL1 AP1B1 CLTC CLTA NBEA CHID1 AP1M2 HLA-DRB3 POSTN HLA-DRB1 CA4 LLGL1 TMEM79 HLA-DRB5 GOLPH3L HLA-DQA2 AP4B1 MMP24 TAS2R16 ARFGEF1 AP1S3 AP1S2 MARCHF1 AP1M1
CIMAP3 ARFGEF2 CHAC1 CLVS2 TGFBI ARFGEF3 STX6 MON2 GBF1 VAMP5 VAMP4 GOLGA1 TJAP1 SNAP25 LRRK2 SOD3 CRHR1 BECN1 AQP2 SYT17 STX4 ARAP1 NMNAT2 FLNA PLD4
LAP3 PCSK1N PAM CLTB YIPF6
